KIAA0586 (Homo sapiens): relations recorded in MSigDB transcription factor motif sets

KIAA0586 has its expression controlled by ARNT; ESRRA; FOXC1; FOXO4; MAX; MYC; MYCN; NR6A1; PAX2; PAX4; RORA; SF1.